Organism: Homo sapiens
Source: Enrichr library Rare Diseases AutoRIF ARCHS4 Predictions
Set type: genes associated with a disease
Resource: https://amp.pharm.mssm.edu/geneshot/

Genes (200):
A1BG, AC067940.1, ACOX2, ACSM2B, ACTA1, ACTN3, ADH1A, ADH4, ADH6, ADI1, ADSS1, AFM, AGL, AGXT, AGXT2, ALDH4A1, AMPD1, ANKRD23, APOA5, APOBEC2, APOC4-APOC2, AQP2, ARHGEF10L, ASB10, ASGR1,
ASGR2, ATP2A1, BHMT, BTN3A2, C10orf71, C12orf57, C2, C8A, C8B, C8G, CA3, CACNA1S, CACNG1, CASQ1, CDH16, CKM, CLCNKA, COL9A3, COQ8A, CORO6, CRAT, CTD-2182N23.1, CYP4A11, DHRS7C, DIO1,
DPP9, DPYS, DUSP13B, ENO3, F11, F2, F7, FBP2, FGL1, FHL3, FITM1, FMO5, FOXE1, FSD2, FTCD, G6PC1, GAMT, GLYAT, GPT, GPX3, HAO2, HES7, HGD, HJV, HPN,
HS3ST1, IGFALS, IRF2BPL, ITIH1, ITIH3, ITIH4, IYD, KCNJ1, KCNJ16, KCNJ3, KLHL38, KLHL40, KLHL41, KLLN, KNG1, LDHD, LRRC14B, LRRC2, LRRC69, MAVS, MBL2, MCRIP2, MST1, MST1L, MYADML2,
MYBPC1, MYBPC2, MYF6, MYH1, MYH2, MYL1, MYLK2, MYO10, MYOM3, MYOT, MYOZ1, MYOZ3, MYPN, NABP1, NAT8, NDUFS7, NEB, NEUROD2, NT5C1A, ORM2, PACSIN3, PAH, PAX8, PDE4DIP, PDLIM3,
PEBP4, PERM1, PFKFB1, PGAM2, PGM1, PHYH, PLEKHA3, PLG, PPDPFL, PPP1R3A, PPP1R3C, PRKAG3, PROB1, PROC, PRODH2, PTGIR, PYGM, RAB12, RNASE4, RNF150, RP11-354K4.1, RP11-38O23.4, RP11-451G4.2, RP11-766F14.2, RP5-966M1.6,
RPL3L, RPS6KA6, RPSAP48, RYR1, SCN4A, SDS, SEC16B, SERPINF2, SGCA, SHISA4, SLC12A1, SLC22A12, SLC25A47, SLC25A48, SLC26A4, SLC26A7, SLC34A1, SLC38A3, SLITRK5, SLN, SMCO1, SMTNL1, SMTNL2, STAC3, SULT1A1,
SYPL2, TCAP, TCEA3, TM4SF5, TMEM38A, TMOD4, TNNC2, TNNI2, TNNT1, TNNT3, TPO, TRDN, TRIM54, TRIP10, TSHR, TXLNB, UCP3, UGT2B10, UGT2B7, UMOD, VTN, WDR72, XIRP2, ZNF302, ZNF414

Gene set: WT limb blood syndrome
